presynaptic endosome membrane
Macaca mulatta, Gene Ontology annotations

The lipid bilayer surrounding a presynaptic endosome.

Identifier: GO:0098954
Parent terms: is a endosome membrane; part of presynaptic endosome
Aspect: cellular component
Evidence codes: IBA biological aspect of ancestor; IEA electronic annotation

Genes annotated directly (1):
- VAMP4 (vesicle associated membrane protein 4): is active in, IBA; IEA
